Organism: Drosophila melanogaster
Source: FlyBase gene groups

Members (7):
- CG11357 (uncharacterized protein)
- CG30036 (uncharacterized protein)
- CG30037 (uncharacterized protein)
- CG3038 (uncharacterized protein)
- CG8668 (uncharacterized protein)
- CG8673 (uncharacterized protein)
- GalT1 (beta1,3-galactosyltransferase 1)

Gene group: Beta-n-acetylglucosamine beta-1,3-galactosyltransferases (B3GALT)
Identifier: FBgg0001321
Parent terms: subgroup of Galactosyltransferases (GALT)
